Set: smn1
Organism: Homo sapiens
Source: Harmonizome dataset GeneRIF Biological Term Annotations
Set type: biological term
Association: gene-biological term associations from literature-supported statements describing functions of genes
Measurement: association by literature curation
survival of motor neuron 1, telomeric. This gene is part of a 500 kb inverted duplication on chromosome 5q13. This duplicated region contains at least four genes and repetitive elements which make it prone to rearrangements and deletions. The repetitiveness and complexity of the sequence have also caused difficulty in determining the organization of this genomic region. The telomeric and centromeric copies of this gene are nearly identical and encode the same protein. However, mutations in this gene, the telomeric copy, are associated with spinal muscular atrophy; mutations in the centromeric copy do not lead to disease. The centromeric copy may be a modifier of disease caused by mutation in the telomeric copy. The critical sequence difference between the two genes is a single nucleotide in exon 7, which is thought to be an exon splice enhancer. Note that the nine exons of both the telomeric and centromeric copies are designated historically as exon 1, 2a, 2b, and 3-8. It is thought that gene conversion events may involve the two genes, leading to varying copy numbers of each gene. The protein encoded by this gene localizes to both the cytoplasm and the nucleus. Within the nucleus, the protein localizes to subnuclear bodies called gems which are found near coiled bodies containing high concentrations of small ribonucleoproteins (snRNPs). This protein forms heteromeric complexes with proteins such as SIP1 and GEMIN4, and also interacts with several proteins known to be involved in the biogenesis of snRNPs, such as hnRNP U protein and the small nucleolar RNA binding protein. Multiple transcript variants encoding distinct isoforms have been described. [provided by RefSeq, Jul 2014] (NCBI Entrez Gene Database, 6606)

Genes (5):
- HNRNPA1 (heterogeneous nuclear ribonucleoprotein A1)
- HNRNPC (heterogeneous nuclear ribonucleoprotein C)
- NAIP (NLR family apoptosis inhibitory protein)
- SMN1 (survival of motor neuron 1, telomeric)
- SMN2 (survival of motor neuron 2, centromeric)
